# Benign recurrent intrahepatic cholestasis

Organism: Homo sapiens
Source: DisGeNET, all sources
Class: Disease or Syndrome

Score 0.1 to 0.3 (2):
- ATP8B1 (ATPase phospholipid transporting 8B1)
- ABCB11 (ATP binding cassette subfamily B member 11)

Score below 0.1, mostly text-mined (8):
GGTLC1 LOC102724197 GGT1 ABCB4 GGTLC5P GGTLC3 GGT2P GGTLC4P

UMLS: C0149841
